# glutaminyl-tRNA synthase (glutamine-hydrolyzing) activity

Organism: Schizosaccharomyces pombe
Source: Gene Ontology annotations
Aspect: molecular function
Evidence codes: IBA biological aspect of ancestor; IEA electronic annotation; ISO sequence orthology

Catalysis of the reaction: L-glutamine + glutamyl-tRNA(Gln) + ATP = L-glutamate + glutaminyl-tRNA(Gln) + phosphate + ADP.

Genes annotated directly (3):
- gta1 (glutamyl-tRNA amidotransferase alpha subunit): contributes to, IBA | enables, IEA
- gta3 (protein Gta3): contributes to, ISO
- gta2 (glutamyl-tRNA amidotransferase beta subunit Gta2): contributes to, IBA | enables, IEA

Identifier: GO:0050567
Parent terms: is a carbon-nitrogen ligase activity, with glutamine as amido-N-donor; is a catalytic activity, acting on a tRNA
